microRNA set: prostate epithelial cord elongation (GO:0060523)
Species: Homo sapiens
Database: miEAA, GO Annotations indirect mature

microRNAs (4):
hsa-miR-1-3p, hsa-miR-125b-5p, hsa-miR-186-5p, hsa-miR-19b-1-5p
